Organism: Homo sapiens
Source: ChEA3 tissue library, brain
Content: genes co-expressed with the factor in samples of this tissue

Co-expressed genes (300):
SNAP91, RTN1, NDFIP1, GABARAPL1, GABBR1, ENO2, YWHAG, RTN3, RAB6B, NDRG4, PPP2R2C, SYP, SCAMP5, PRNP, HPCAL4, GABRG2, PPP3R1, ATP6V1G2, SH3GL2, SERINC1, IDS, RCAN2, HTR5A, YWHAH, STXBP1,
TMEM151B, SYN2, DLG4, RAB6A, SV2A, SNAP25, CLSTN3, CLSTN1, NRN1, GNAO1, JPH4, ATP1A3, RTN4, NPTN, RASGRF1, NCS1, NSF, SYNGR1, KCNJ9, NAP1L2, SLC12A5, SLC6A17, DIRAS2, CPLX2, OPCML,
FBXO41, FAM131B, NAPB, RAP1GAP2, ATP1A1, SYT13, PPP3CB, DNAJC6, ATP2B2, SULT4A1, KIAA0513, DIRAS1, CNTNAP1, NAP1L3, EEF1A2, CPE, PREPL, SERPINI1, DNM3, SPOCK2, CLCN4, CALM3, GAS7, STX1B, ATP2A2,
RUNDC3A, GDI1, KCNK1, IQSEC2, RNF11, SLC8A2, ATP6V0A1, NPTXR, KLF9, APBB1, PHYHIP, DNM1, PPP2R5B, NMNAT2, PACSIN1, MAPRE3, DMTN, ZNF365, SLC6A1, TOM1L2, JPH3, REEP5, PRKCE, SIRPA, GRAMD1B,
PI4KA, CBX7, SEPTIN5, HLF, MADD, SPOCK1, MEF2D, ARF3, THRA, PRKACB, DLGAP1, ATP2B3, PDZD4, MAPT, RP5-1187M17.10, KIF5A, KIF3C, RPH3A, BRSK1, MOAP1, EPB41L1, CADM3, NRXN2, RAB3A, SCN2B,
GLS, IQSEC3, SLC60A1, DCTN1, OLFM1, TPPP, CHN1, GABRA1, ZBTB4, SPRYD3, UNC13A, PHF24, DKK3, FAIM2, DNAJC5, ATP6V1B2, GOLGA7B, ASTN1, SPTBN2, KIF1A, CAMK2B, VSNL1, RNF112, NPTX1, RIMS3,
SVOP, PLCXD3, IQSEC1, LYNX1, NCDN, SARAF, LHFPL4, LANCL1, GRK2, CAMKK2, CLIP3, ADAM22, KNDC1, CEP170B, PITPNM3, CD99L2, MAPK8IP3, ABLIM3, SYT11, OGDHL, MINK1, CYFIP2, AGAP2, ATP9A, RBFOX1,
KLC1, DYNC1I1, MYRIP, SNPH, PRKAR1B, TMEM59L, KLC2, PTK2B, APBA1, COBL, EPDR1, SYN1, SLC22A17, SLC17A7, GPR162, PPP1R9B, SLC6A7, SCG5, SCRN1, CRY2, PPP1R16B, ANKH, RUSC2, B4GAT1, RAB11FIP4,
BCL2L2, SLC1A1, CNTN1, AMIGO1, KCNAB2, PPM1H, ARHGEF25, NAP1L5, TLE5, ADAM11, PNMA8A, GABBR2, JADE2, CDH22, HSPA12A, SYT7, PRKCG, GALNT17, CHGB, ADCY1, AK5, MAPK8IP1, C11orf87, PPFIA3, KIFC2,
BSN, RAB15, CKMT1B, NDRG3, CAMTA2, KBTBD11, SLC9A6, ABR, SEPTIN3, SPTAN1, KCNA2, C1orf216, UNC5A, CRYM, BRINP1, CAMKK1, GUCY1B1, NGEF, MTURN, NEURL1, PRKCZ, STX1A, CALN1, RGS7, THY1,
GABRB2, GNB1, OPTN, KCNC3, KIF5C, DNAJB2, RAP1GAP, CDK5R1, NIPAL3, NECAP1, C1orf115, PNMA8B, CACNB1, ABCA3, CADM2, PIP4K2B, IPCEF1, ITPR1, SV2B, MAPK8IP2, MAP4, ASIC2, CAMK2A, PIP5K1C, CDC50A,
KCNC2, SOWAHA, CA10, FKBP8, HCN2, CDK5R2, CAMK2G, TMEM130, ST6GALNAC6, PSD2, ATP13A2, RIMS4, SFXN3, MICU3, ZER1, PSD, ARFGEF3, TOLLIP, NFIX, VXN, CTIF, GPRASP1, INPP4A, SUSD4, MCF2L

Transcription factor: JAZF1 (JAZF zinc finger 1)
